# Hsph1

Organism: Mus musculus
Source: miEAA, NPInter mature

microRNAs (13):
mmu-miR-129-1-3p mmu-miR-129-2-3p mmu-miR-140-3p mmu-miR-300-3p mmu-miR-335-3p mmu-miR-340-3p mmu-miR-466g mmu-miR-488-3p mmu-miR-693-3p mmu-miR-717 mmu-miR-742-3p mmu-miR-7a-1-3p mmu-miR-7b-5p
